Gene list: LINC01519
Species: Homo sapiens
Database: Enrichr library lncHUB lncRNA Co-Expression
Set type: genes whose expression correlates most with the named gene across public RNA-seq samples
Resource: https://amp.pharm.mssm.edu/lnchub/

Genes (100):
LIPG, CMTM4, NPNT, TMEM50B, AFF1, PLPP3, SLC25A29, RGS8, IVD, TRMT9B, ENTREP1, VSTM4, ITGA9, DIO2, C16orf46, TPO, CRYBG3, TPMT, SNTA1, EGR2, OR2T12, GPX3, TMEM245, TBX22, ATP8A1,
RGS16, PAX8, PEF1, FOXE1, MT1F, CITED2, PRTG, TXNL1, KCNAB1, SLC26A4, MPPED2, FBXL3, SLC26A7, HIRA, MARVELD2, PKHD1L1, LPCAT2, STX12, PLA2R1, FSCN2, MATN2, IFTAP, GRIN2C, CPQ, HHEX,
DIO1, INPP5J, RCBTB1, SLC4A5, ZNF804B, SMAD9, MGAT4C, TG, FAM167A, ESAM, KCNJ16, SORBS2, C16orf89, ISM1, SDC2, MTCH1, LRRC2, SELENOV, NKX2-1, CLN5, GOLGA8S, RIOX2, WSCD2, AFAP1L2, KHDRBS2,
TMT1A, IYD, CDC50B, DMRT3, C22orf39, DRC11, OTOS, BMP8A, OR2W3, REEP5, TSHR, MESD, SEMA3D, MUC15, ID4, RSPH6A, ADIG, ST6GAL2, PPP1R13B, ZMAT4, SYTL3, PDE8B, IPCEF1, ZBED2, ZBTB2
